# protein palmitoylation

Organism: Danio rerio
Source: FishEnrichr library Phenotype GeneRIF Predicted zscore
Set type: genes predicted for the term from their co-expression with genes already linked to it

Genes (74):
stmn4 elmo1 kif5aa cplx2a fat1a atp6ap2 mapk10 nanos1 irx1b zic2a hsp70.3 fez1 sim1a ptmaa kctd12.1 msi2b ndr2 diras1a pthlha pcdh15a spred2b flot1a kcnip3b mycbp2 clstn1
cacna1ab lmo4b wnt2 zic3 sfrp5 atp6v1aa kidins220b islr2 slc17a7a zic1 slit2 kif1b elovl4a lmx1bb hsp90aa1.2 appa fgf5 avpr1ab sema6a tcf7l2 bhlhe41 dner pth4 mapk8b appb
gcgrb npas4a snap25a nr4a3 celf2 camk2n1a per1b aicda cdk5r1b tnni1a emx3 gabrb2a ifng1r nr5a1a slc8a4a rac3b nsfa clcn2b hdac4 fgf1a fgf20b vamp2 atp6v1ab rxfp1
